microRNA set: Fem1b
Species: Mus musculus
Database: miEAA, miRTarBase mature

microRNAs (6):
- mmu-miR-149-5p
- mmu-miR-19b-3p
- mmu-miR-26a-5p
- mmu-miR-30e-5p
- mmu-miR-324-3p
- mmu-miR-490-5p
